CDK20 (cyclin dependent kinase 20)
Homo sapiens, KEA3, BioGRID 2021 library

Content: binding partners from BioGRID

Interacting proteins (48):
NDUFS3, FOXJ1, CCNH, HAX1, ATP1A1, SLC9A6, RBBP4, CDK7, EEF2, SMC1A, PPP5C, PSMC6, XYLT2, FKBP8, PSMB5, RHOT1, NTPCR, RFX3, ZNF146, PSMD1, ACMSD, CDK12, PANK4, CILK1, HEXIM1,
GTF2IRD2, STUB1, NOP58, RAF1, NPEPPS, PSMB2, LBR, TRAFD1, ERC1, TRIM2, MAK, HDAC1, FANCD2, CSNK2B, LARP7, AHSA1, CDC42EP1, CDK5, CDK2, KEAP1, CFAP20, POLR2B, MAGED2
